GO term: phosphopantothenate--cysteine ligase activity
Species: Mus musculus
Database: Gene Ontology annotations
Description: Catalysis of the reaction: CTP + (R)-4'-phosphopantothenate + L-cysteine = CMP + diphosphate + (R)-4'-phosphopantothenoyl-L-cysteine. Cysteine can be replaced by some of its derivatives.
Identifier: GO:0004632
Synonyms: phosphopantothenate-cysteine ligase activity; phosphopantothenoylcysteine synthetase activity
Parent terms: is a acid-amino acid ligase activity
Aspect: molecular function
Evidence codes: IBA biological aspect of ancestor; IEA electronic annotation; ISO sequence orthology; ISS sequence or structural similarity

Genes annotated directly (1):
- Ppcs (phosphopantothenoylcysteine synthetase): enables, ISS; IBA; IEA; ISO; 2 more
